# KARPAS299

Organism: Homo sapiens
Source: Harmonizome dataset CCLE Cell Line Gene Expression Profiles
Set type: cell line
Association: gene-cell line associations by differential expression of gene across cell lines
Measurement: gene expression by microarray

High expression (591):
IL18RAP, LOC647323, LOC284561, FLYWCH1, CLEC4F, IL22, FLG2, PPM1N, KBTBD12, PDE4DIP, LINC00304, IL26, CARD8, TM6SF1, TDRKH, PRPF3, MSRB2, ALPK1, DGKG, FAM234A, ERI1, TARS3, CCDC125, TMEM260, SH2D2A,
CDC14B, RAET1E, DMWD, FAM161B, GPR84, HSD11B1, LY86-AS1, OLAH, RBMXL2, FAM209B, ZFYVE28, MAP1LC3B, RORA, LOC100505564, NOD2, THUMPD1, KDM4C, GALM, CUL2, PGS1, ARHGEF10, ZBED2, SPAG5-AS1, ZC3H4, NFIL3,
ZC3H3, MCTP2, SMG1, INTS10, ITGAX, NINJ2, AQP9, STX4, CHCT1, GK, FIGLA, ZBTB46, GZMB, PLA2G2D, LOC644135, SQOR, IL31RA, GSDMD, CFI, PGAP1, ASB7, CSNK1G1, RBBP6, PSTPIP1, CMAHP,
BMAL1, DMRT1, OTUD1, C1orf94, PRSS30P, BRICD5, RPA2, LOC731424, LCMT1, IL2RA, SLAMF8, HLA-DQA1, DMGDH, RORC, EXOC2, HCG4B, RYR2, FLRT1, LIMK2, BPESC1, MRPL9, COQ10B, ZNF200, STRIP2, LOC100130357,
GTSF1L, GPR85, METTL25B, TLE3, INSL3, ARAP2, INTU, UBE2I, FLYWCH2, SP140, PHF11, USP36, NUBP1, POPDC1-AS1, ALK, FUT7, LOC100130691, HMHB1, PRF1, SAXO1, DTHD1, FASLG, GPLD1, CD300C, NRIP3,
COX6B2, ATP1B4, FURIN, SNX20, NAMPT, ZBTB43, PCDHGC4, FBXO46, BATF, CREBBP, USP32, CDC42SE1, ARHGAP15, CEP68, IL2RB, C9orf72, KIRREL2, GRM1, GZMA, TOGARAM2, LOC100506834, LRTM2, RAB33A, JMY, LINC00184,
POGZ, C1RL-AS1, PHYKPL, CSF1R, AGBL2, TPRG1, CYBC1, GVINP1, PLGRKT, ST3GAL1, CACNA1C, CYLC2, FNIP2, SNX27, VPS35L, NBR2, ALAS1, RPRD2, STON1, KMT5A, PARP11, PPP2R2B, TEAD3, TSLP, IL1R2,
RCAN2, SART3, LINC00477, IL23R, NKG7, STX11, FAM50B, CAPN14, BATF3, HCK, BCL3, CLEC16A, SHOC1, C10orf67, PSMB4, SEC31B, DCUN1D3, LPAL2, WNT3, ZNF500, SYTL3, UTS2B, ZSWIM6, GYG1, CFAP46,
HPF1, DAPP1, NDST2, C3P1, DTNBP1, CTSL, TEX29, ABCA13, HAVCR2, SLA, ZNRF1, SIGLECL1, IFT38, MAK, CFAP57, ERCC6L2, CCNF, TNFRSF8, CACNA2D3, CD74, UBFD1, POLR3GL, POLR2J4, POU5F2, MAP3K19,
ADGRE2, ARNT, ANP32E, SOS2, FAM90A1, CACNA2D2, GBP2, HLA-DQB1, LOC100506476, TMPRSS11D, CLDN14, INAFM1, CD274, KDSR, RHEBL1, KCND1, THEM4, INTS6, CCDC3, LOC100507670, SIRPG, SBNO2, RMI2, LOC100288637, GLT1D1,
MGRN1, KBTBD11, H6PD, DRD5, IL22RA2, AP5B1, RFX5, KIR2DL4, ANKRD28, LINC01588, REM2, SLC9C2, CARS1, CHSY1, CCDC28A, FBXO39, TMEM163, CD226, CPPED1, OMA1, HLA-DPB1, SOCS1, MBP, CFAP53, CDKL3,
CCDC169, TDRD9, RASAL3, RAP2A, CCNA1, TRADD, HCST, MAP3K20-AS1, LARS2, TSHZ2, RPS6KA5, HABP4, LINC02693, THPO, RNF157, JUNB, SLC4A1AP, DMC1, ZNF263, DRC9, IL1RAP, AAK1, HLA-DRB1, DENND5A, LRRFIP2,
TRAV12-3, EFCAB13, TSPYL6, TMEM71, OSM, SPART, PLEKHB2, SLC25A31, IL18R1, OTOGL, CST7, YIPF1, USP8, PHF21A, IRF2, TMPRSS3, MYPOP, FAM89A, TYW5, CD47, PTPDC1, SLC25A12, SH2D1B, HLA-DRA, ERMN,
OSTF1, PDPK1, AQP4-AS1, IL19, LRIF1, CALHM4, IGHV1-2, PDCL2, DMBX1, ETV3, TARS2, LY96, ERI2, GUCA1B, ARMC12, DPY19L1, IRF5, MC1R, DNAH12, LRG1, SYN1, MMP20, CXorf65, TMEM35B, NPHP4,
FLJ32955, ZCWPW1, IL36R, CRTAC1, IPCEF1, ARPC5L, LOC100131655, RAD52, TRAF3IP3, DCP1A, LOC283588, GLDC, TANK, PMAIP1, CCR5, ALKBH3, NIBAN1, LOC284578, OPA3, UBALD2, IDNK, PALB2, MYBPC2, LCAT, ANKRD35,
PPY2P, ABCC9, ADAM19, CEP20, COMMD3, LINS1, RNF10, LOC283887, TEX11, HECA, NTRK1, RGL4, CD93, ZC3H11A, KHDC3L, MFF, MIDEAS, NEK3, U2AF1L4, TBC1D24, YTHDC1, TREM1, YARS1, ERCC4, S1PR1,
MYO3B, CEBPB, RNF213, EGFEM1P, HLA-DPA1, LYRM1, CSGALNACT2, SEC24B-AS1, IFNGR1, KRT35, JARID2, TSPYL3, TRIM38, PRCC, RGS6, BICRA, HORMAD2, HNRNPL, BCL9, CAPN10, SIPA1L1, XRN1, HLA-DMA, BLOC1S3, SLC26A4,
HTRA3, SLC16A7, LOC100506530, CD1A, LINC00173, SIN3A, FAM209A, RFPL3S, HLA-DMB, MAP3K3, ZNF275, HDC, FLJ21369, SLTM, PARN, MXD1, TRPC5, NPC1, AGFG1, HLA-DQB2, HAL, NOXRED1, TXNDC12, JAKMIP1, PFKFB3,
PSMD4, HLX, SLC15A4, RUNX3, ZCCHC9, CPAP, FAM107B, ASAP1-IT1, STAT4, LONP1, TTC29, COX7A2L, WDFY3-AS2, RPS6KL1, TRAV17, ERVK13-1, POMC, TULP4, TRMT6, ZDHHC11, LRRCC1, GABPB1-IT1, TTC38, GARS1, EML2,
LINC00488, GPR132, FGF3, NCAPH, TUFT1, CDC42, NARF, MYO1G, CSMD2, ZNF280C, CD4, JAK3, NR1D1, RNF32, SYCE2, ZC3H7A, HDAC4, OR2H2, SLC34A1, ADAMTSL4, IL7, PATL2, PARP3, HUWE1, GBP1P1,
GBP4, EFCAB5, CASKIN1, TNRC6A, GDE1, SLC19A3, TREH, ATP1A4, PLSCR1, GPR183, METTL9, PCGEM1, NKAPP1, SMIM10, UHRF2, LOC100506504, COQ7, LRRC36, THOC6, TRIM69, RAPGEF4, APOBEC3C, KLHL6, PCED1A, IFI35,
ADCY7, OR51E2, NDE1, SMAP2, ALB, KIF25, OSBPL6, SLC25A2, CD160, SMIM43, HAGHL, ERICH4, TNFRSF4, PRSS55, ANTKMT, TRPC3, ASPRV1, RBM43, PLXNC1, STOML3, LOC100129104, DNAJC6, TEP1, NAA60, SMCO4,
NTAN1, PPP1R12A, HAUS4, MUS81, TIGIT, NEIL3, DCST2, C20orf204, ACP3, ERCC1, ARID5A, PPP4R2, SERPINA1, CD3D, MIR29C, WDFY3, MYCBPAP, CDC42BPA, IL10, CBLB, CSNK1A1, CARS2, SLC46A2, ARL13B, DNAJC17,
PRMT2, MMAB, MIR646HG, TTLL13, MCL1, BCL2A1, LOC100127974, LOC100506895, C4orf54, NSMCE1, PIM3, CD1D, ABCA17P, SP110, CSRNP1, LOC100506675

Low expression (271):
LTAP1, FLAD1, BID, AEBP2, CCT3, TMEM97, EI24, ERLIN1, SQLE, FDX1, DANCR, SC5D, MTCL2, ZNF670, SSR2, LINC01465, ZCCHC13, ZFP36L2, POU5F1P3, WDR77, SYCN, CSTF3, MICAL3, ZNF555, SIMC1,
GLOD5, PPP2R1A, SPINK1, PRXL2A, SMG5, DGCR2, PTOV1, ZNF32, DAP3, OR8D2, CHPT1, MMP26, TSR1, PDLIM1, SH3D19, TIMM8B, CLSTN2, UFC1, BCL7A, C5orf46, MARCKS, FBXO25, FAM185A, VPS37B, LRP6,
ACTR1A, RRP12, AHCY, NLE1, FCHO2, PANK1, CKAP4, CHADL, GJD3, TBC1D1, CKMT2, BTBD3, ZCCHC14, ZNF581, ISOC2, DNAJB12, UBAP2L, PDZD8, PHGDH, PRMT1, SEPTIN11, MRPL43, NECAB3, TMEM105, SCAMP3,
RNF214, ADCY6, SLC25A11, GALNT7, B4GALT2, CLUH, TM9SF3, UFD1, CST2, USP46, KDELR1, ZNF669, PPME1, SH3RF1, VSTM1, PTPRS, OR1C1, SHC1, ABHD12, TSSK4, PTGDS, FOXO3, TXNRD2, U2AF2, ZNF573,
MYBBP1A, ZNF827, TASOR2, WASF1, ZNF572, NLN, SPRR3, IFTAP, RAMP3, SCML2, ABCB9, ZSWIM8, ZNF891, SBF2, PPP4R3C, SWAP70, SPIN3, COX7A2, AKT1S1, TCTN3, CCKAR, ZFHX3, ST7, GARIN5A, ALCAM,
LYNX1, SEM1, LGMN, SORT1, RASL10B, NDUFS2, SMIM21, POLR1A, RANBP1, MGA, NPNT, ARHGEF26-AS1, BCL2L11, UXS1, COTL1, ADORA2A, TRIM28, DLAT, ARHGAP22, ILF2, ZNF600, ZNF136, ST7-AS2, PAGE4, RAPSN,
GOSR2, ZNF440, RXRA, GPATCH4, AMD1, IGFL1, SRCIN1, RPL13A, ANKRD16, CLUHP3, SYT9, H2BW2, ZNF232, ZNF419, MAP4K2, LSM4, LOC100505918, RPA1, ZNF816, NECTIN4, MYH13, HSP90AB1, ACTG2, ERGIC3, PLEKHA1,
ENTREP3, ZNF765, ZNF777, XCR1, COX6B1, CDK2AP1, AMOTL2, PCDHGA10, SPRY2, TRPV5, STOML1, MRPL48, LZTFL1, OR2B3, MED11, PIGM, AGK, FNBP1L, PPRC1, GPRASP1, COPA, MMS19, B3GALT6, PCGF2, GUCA2A,
PRKD3, INA, MPV17L2, ATP5F1C, ADAM15, SRC, DAG1, CARMIL3, STAM, DPH2, MPDU1, FHL2, ARRDC4, BOD1, SPIN4, PRPF31, KRT12, SDHD, HSPA8, LOC284379, PRDX3, ZBTB8A, SRM, GFM1, RGS11,
SLC5A8, OXR1, CLCA1, SEC24C, INPP5F, SCML1, RGMB, LAPTM4B, MORC4, FJX1, LRMDA, BEX3, ATAD3B, TNFRSF21, CXXC5, CSE1L, ATP5PF, HSD17B4, HSPBP1, ESYT2, RHOBTB3, B4GALT3, MUC17, ZNF468, HAS2,
ZNF776, SNX18, SPATA25, ZNF57, EIF3A, LZTS2, LAMA3, ZG16B, COPS7A, SURF2, TJP1, TKFC, NDUFB7, TRIQK, GEMIN4, TSC22D1, TEX2, ZNF784, GPR101, LOC93432, COX4I2
